Organism: Homo sapiens
Source: singleCellBase
Tissue: Small intestine

Markers, PMID 32054662 (1):
- VEGFA (vascular endothelial growth factor A)

Cell type: Immune cells, Small intestine
Papers: Comparative scRNA-s eq Reveals Liver Metastasis-Specific Targets in a Patient with Small Intestinal Neuroendocrine Cancer
